Organism: Danio rerio
Source: Alliance of Genome Resources disease annotations
Evidence codes: IEA electronic annotation

Associated genes (2):
- clcn1a (chloride voltage-gated channel 1a): implicated via orthology, IEA based on CLCN1 (Hsa)
- clcn1b (chloride voltage-gated channel 1b): implicated via orthology, IEA based on CLCN1 (Hsa)

Disease: Thomsen disease
A myotonia congenita that is characterized by muscle stiffness and an inability of the muscle to relax after voluntary contraction and that has material basis in heterozygous mutation in the gene encoding skeletal muscle chloride channel-1 (CLCN1) on chromosome 7q34.
Identifier: DOID:0081336
Synonyms: congenital myotonia, autosomal dominant form; generalized myotonia of Thomsen; Myotonia Congenita, Autosomal Dominant; THD; Thomsen's Disease; Thomsen Generalized Myotonia
Parent terms: is a autosomal dominant disease; is a myotonia congenita
